Dystonia 7 torsion
Homo sapiens, Enrichr library Rare Diseases AutoRIF Gene Lists

Set type: genes associated with a disease
Resource: https://amp.pharm.mssm.edu/geneshot/

Genes (18):
- PRKN (parkin RBR E3 ubiquitin protein ligase)
- STON2 (stonin 2)
- TOR1A (torsin family 1 member A)
- PIP (prolactin induced protein)
- THAP1 (THAP domain containing 1)
- RNASEH2B (ribonuclease H2 subunit B)
- SNAPIN (SNAP associated protein)
- GPI (glucose-6-phosphate isomerase)
- NUCLEOLIN (nucleolin multifunctional protein)
- ITCH (itchy E3 ubiquitin protein ligase)
- DRD5 (dopamine receptor D5)
- KLC1 (kinesin light chain 1)
- AK1 (adenylate kinase 1)
- TREX1 (three prime repair exonuclease 1)
- DRD1 (dopamine receptor D1)
- DBH (dopamine beta-hydroxylase)
- TBP (TATA-box binding protein)
- TOR1B (torsin family 1 member B)
